Organism: Homo sapiens
Source: Rat Genome Database disease ontology annotations
Evidence codes: IAGP association of genotype and phenotype

Genes annotated directly (1):
- MYH3 (myosin heavy chain 3): IAGP from ClinVar; IAGP from OMIM; IAGP from ClinVar PMID:16642020; 3 more

Disease: distal arthrogryposis type 2B3
A distal arthrogryposis type 2B that has material basis in heterozygous mutation in the MYH3 gene on chromosome 17p13.1.
Identifier: DOID:0111602
Synonyms: DA2B3; distal arthrogryposis type 2B3 (Sheldon-Hall)
Parent terms: is a autosomal dominant disease; is a distal arthrogryposis type 2B
